# OTUB1

Organism: Homo sapiens
Source: miEAA, NPInter mature

microRNAs (11):
- hsa-miR-3144-3p
- hsa-miR-3065-3p
- hsa-miR-4284
- hsa-miR-1292-5p
- hsa-miR-1226-3p
- hsa-miR-93-3p
- hsa-miR-1324
- hsa-miR-2110
- hsa-miR-1909-3p
- hsa-miR-4271
- hsa-miR-634
